# PRC1 complex (GO:0035102)

Organism: Mus musculus
Source: miEAA, GO Annotations indirect mature

microRNAs (35):
mmu-let-7b-5p, mmu-miR-125a-5p, mmu-miR-129-5p, mmu-miR-15a-5p, mmu-miR-17-5p, mmu-miR-181a-5p, mmu-miR-181b-5p, mmu-miR-182-5p, mmu-miR-1960, mmu-miR-200b-3p, mmu-miR-200c-3p, mmu-miR-3065-5p, mmu-miR-3069-5p, mmu-miR-3074-1-3p, mmu-miR-3074-5p, mmu-miR-329-3p, mmu-miR-34a-5p, mmu-miR-34b-5p, mmu-miR-34c-5p, mmu-miR-362-3p, mmu-miR-425-5p, mmu-miR-449a-5p, mmu-miR-449b, mmu-miR-449c-5p, mmu-miR-450b-5p,
mmu-miR-466f-3p, mmu-miR-466i-3p, mmu-miR-466m-3p, mmu-miR-466o-3p, mmu-miR-5134-5p, mmu-miR-568, mmu-miR-691, mmu-miR-7b-5p, mmu-miR-9-5p, mmu-miR-96-5p
